Set: OIP5-AS1
Species: Homo sapiens
Database: Enrichr library lncHUB lncRNA Co-Expression
Set type: genes whose expression correlates most with the named gene across public RNA-seq samples
Resource: https://amp.pharm.mssm.edu/lnchub/

Genes (100):
CASP8AP2, ATM, INO80D, SMG1, MYCBP2, ZSCAN29, POU2F1, TRPM7, ZNF609, PTAR1, HERC1, GPATCH2L, HYCC2, ZNF654, KMT2A, PHIP, INO80, FAN1, RIF1, SMCHD1, GNAQ, RAPGEF6, UBR1, TTBK2, PRKCB,
TET2, CCDC88A, ZMYM6, ARID4A, ZNF280D, RICTOR, BNIP2, SENP7, MPHOSPH9, PGBD4, N4BP2, CTDSPL2, SPG11, TAOK1, RNF111, TNRC6B, SCAI, PCNX1, CARF, DCP2, DDX17, ZNF292, SON, TSSK4, DNAJC27,
SHPRH, ATRX, ZBTB44, ZNF573, ERCC6L2, IREB2, VPS13C, BOD1L1, CEP97, CELF2, WASHC4, ANKRD12, PIAS1, HEATR5B, CREB1, RC3H1, EPS15, NPAT, ZNF445, S100PBP, USP34, ZNF81, ATG2B, ZNF510, USP8,
BTAF1, BPTF, CBL, RFX7, DENND4A, KRABD2, MYO9A, PKD2L2, CHD9, AGO3, RC3H2, PIKFYVE, ARPP19, CEP152, HELZ, AQR, UBE3A, KANSL1, BDP1, MTMR9, SLC12A6, MGA, NKTR, DPP8, ZNF236
